Organism: Mus musculus
Source: miEAA, GO Annotations indirect mature

microRNAs (12):
- mmu-miR-3065-5p
- mmu-miR-690
- mmu-miR-200a-3p
- mmu-miR-203-5p
- mmu-miR-324-3p
- mmu-miR-680
- mmu-miR-26a-5p
- mmu-miR-434-3p
- mmu-miR-185-5p
- mmu-miR-9-5p
- mmu-miR-1192
- mmu-miR-495-3p

microRNA set: negative regulation of mesenchymal to epithelial transition involved in metanephros morphogenesis (GO:0003340)
